# HS665

Organism: Homo sapiens
Source: DGIdb

Targets (4):
- OPRK1 (opioid receptor kappa 1): agonist; GuideToPharmacology
- DRD2 (dopamine receptor D2): agonist; GuideToPharmacology
- OPRM1 (opioid receptor mu 1): agonist; GuideToPharmacology
- DRD3 (dopamine receptor D3): agonist; GuideToPharmacology
